Disease: tauopathy
Species: Mus musculus
Database: Alliance of Genome Resources disease annotations
Description: A neurodegenerative disease that has material basis in the pathological aggregation of tau protein in so-called neurofibrillary tangles (NFT) in the human brain.
Identifier: DOID:680
Synonyms: tauopathies
Parent terms: is a neurodegenerative disease
Child terms with annotated genes: Alzheimer's disease (447); progressive supranuclear palsy (8)
Further genes annotated only to more specific terms: 450
Evidence codes: IEA electronic annotation

Associated genes (25):
- App (amyloid beta precursor protein): implicated via orthology, IEA based on APP (Hsa)
- Ccna1 (cyclin A1): implicated via orthology, IEA based on CycA (Dme)
- Ccna2 (cyclin A2): implicated via orthology, IEA based on CycA (Dme)
- Cd2ap (CD2-associated protein): implicated via orthology, IEA based on cindr (Dme)
- Cdk1 (cyclin dependent kinase 1): implicated via orthology, IEA based on Cdk1 (Dme)
- Cdkn1b (cyclin dependent kinase inhibitor 1B): implicated via orthology, IEA based on dap (Dme)
- Dst (dystonin): implicated via orthology, IEA based on shot (Dme)
- Enah (ENAH actin regulator): implicated via orthology, IEA based on unc-34 (Cel)
- Evl (Ena-vasodilator stimulated phosphoprotein): implicated via orthology, IEA based on unc-34 (Cel)
- Macf1 (microtubule-actin crosslinking factor 1): implicated via orthology, IEA based on shot (Dme)
- Map4 (microtubule-associated protein 4): implicated via orthology, IEA based on ptl-1 (Cel)
- Mapt (microtubule-associated protein tau): implicated via orthology, IEA based on MAPT (Hsa), Mapt (Rno), tau (Dme) | marker via orthology, IEA based on MAPT (Hsa)
- Rapgef3 (Rap guanine nucleotide exchange factor (GEF) 3): implicated via orthology, IEA based on RAPGEF3 (Hsa)
- Rbl1 (RB transcriptional corepressor like 1): implicated via orthology, IEA based on Rbf (Dme)
- Rbl2 (RB transcriptional corepressor like 2): implicated via orthology, IEA based on Rbf (Dme)
- Reep1 (receptor accessory protein 1): implicated via orthology, IEA based on ReepA (Dme)
- Reep2 (receptor accessory protein 2): implicated via orthology, IEA based on ReepA (Dme)
- Reep3 (receptor accessory protein 3): implicated via orthology, IEA based on ReepA (Dme)
- Reep4 (receptor accessory protein 4): implicated via orthology, IEA based on ReepA (Dme)
- Sh3kbp1 (SH3-domain kinase binding protein 1): implicated via orthology, IEA based on cindr (Dme)
- Snrpb (small nuclear ribonucleoprotein B): implicated via orthology, IEA based on SmB (Dme)
- Snrpn (small nuclear ribonucleoprotein N): implicated via orthology, IEA based on SmB (Dme)
- Trak1 (trafficking protein, kinesin binding 1): implicated via orthology, IEA based on milt (Dme)
- Trak2 (trafficking protein, kinesin binding 2): implicated via orthology, IEA based on milt (Dme)
- Vasp (vasodilator-stimulated phosphoprotein): implicated via orthology, IEA based on unc-34 (Cel)
